Set: Abnormal QRS Complex MP:0003898
Species: Mus musculus
Database: Enrichr library MGI Mammalian Phenotype Level 4 2024
Set type: genes associated with a phenotype
Resource: http://www.informatics.jax.org/

Genes (10):
- Dsg2 (desmoglein 2)
- Gaa (glucosidase, alpha, acid)
- Gja5 (gap junction protein, alpha 5)
- Idua (iduronidase, alpha-L)
- Ighmbp2 (immunoglobulin mu DNA binding protein 2)
- Irx3 (Iroquois related homeobox 3)
- Mir1a-1 (microRNA 1a-1)
- Nkx2-5 (NK2 homeobox 5)
- Smad7 (SMAD family member 7)
- Tbx3 (T-box 3)
